# purine ribonucleoside catabolic process

Organism: Bos taurus
Source: Gene Ontology annotations
Aspect: biological process
Evidence codes: IEA electronic annotation

The chemical reactions and pathways resulting in the breakdown of any purine ribonucleoside, a nucleoside in which purine base is linked to a ribose (beta-D-ribofuranose) molecule.

Genes annotated directly (1):
- ENPP4 (ectonucleotide pyrophosphatase/phosphodiesterase 4): involved in, IEA

Further genes annotated to more specific terms (6):
- ADA (adenosine deaminase)
- ADA2 (adenosine deaminase 2)
- LOC790312 (purine nucleoside phosphorylase)
- MAPDA (N6-Methyl-AMP deaminase)
- PNP (purine nucleoside phosphorylase)
- URAD (ureidoimidazoline (2-oxo-4-hydroxy-4-carboxy-5-) decarboxylase)

Identifier: GO:0046130
Synonyms: purine ribonucleoside breakdown; purine ribonucleoside catabolism; purine ribonucleoside degradation
Parent terms: is a purine nucleoside catabolic process; is a ribonucleoside catabolic process; is a purine ribonucleoside metabolic process
Child terms with annotated genes: inosine catabolic process (3); adenosine catabolic process (4); guanosine-containing compound catabolic process (2)
